Organism: Mus musculus
Source: Gene Ontology annotations
Aspect: molecular function
Further genes annotated only to more specific terms: 3660
Evidence codes: EXP inferred from experiment; IBA biological aspect of ancestor; IDA direct assay; IEA electronic annotation; ISO sequence orthology; ISS sequence or structural similarity

Genes annotated directly (14):
- Ctnnb1 (catenin beta 1): enables, EXP PMID:21075118
- Ets1 (Ets proto-oncogene 1, transcription factor): enables, EXP PMID:15994560; ISO
- Hmgb1 (high mobility group box 1): enables, EXP PMID:15379539
- Impdh1 (inosine monophosphate dehydrogenase 1): enables, ISS; IEA; ISO
- Kdm5b (lysine demethylase 5B): enables, IEA; ISO
- Lef1 (lymphoid enhancer binding factor 1): enables, EXP PMID:15236581
- Pa2g4 (proliferation-associated 2G4): enables, IEA; ISO PMID:15073182
- Samhd1 (SAM domain and HD domain, 1): enables, ISS; IEA; ISO
- Sprn (shadow of prion protein): enables, IDA PMID:23360978; IBA
- Sult2b1 (sulfotransferase family, cytosolic, 2B, member 1): enables, IEA; ISO
- Tbk1 (TANK-binding kinase 1): enables, IDA PMID:19158679
- Ybx1 (Y box protein 1): enables, IEA; IBA
- Ybx2 (Y box protein 2): enables, IEA; IBA
- Ybx3 (Y box protein 3): enables, IEA; IBA

Genes annotated directly: enables, ISO (13):
- Pparg (peroxisome proliferator activated receptor gamma)
- Hmga2 (high mobility group AT-hook 2)
- Mecp2 (methyl CpG binding protein 2)
- Foxo1 (forkhead box O1)
- Uhrf1 (ubiquitin-like, containing PHD and RING finger domains, 1)
- Tdg (thymine DNA glycosylase)
- H1f9 (H1.9 linker histone)
- Foxa2 (forkhead box A2)
- Foxo4 (forkhead box O4)
- Dot1l (DOT1 like histone lysine methyltransferase)
- Ascl1 (achaete-scute family bHLH transcription factor 1)
- Ppp1r9b (protein phosphatase 1, regulatory subunit 9B)
- Rybp (RING1 and YY1 binding protein)

Genes annotated directly: enables, IEA (562):
A1cf, Aars1, Aars2, Aarsd1, Abt1, Acin1, Aen, Aggf1, Ago1, Ago2, Ago3, Ago4, Akap1, Akap17b, Alkbh8, Alyref, Alyref2, Alyreffm1, Alyreffm10, Alyreffm3, Alyreffm5, Ang, Ang2, Ang3, Ang4,
Ang5, Ang6, Ankhd1, Ankrd17, Arpp21, Ascc1, Ascc3, Bicc1, Blm, Boll, Brap, Brip1, Carhsp1, Celf1, Celf2, Celf3, Celf4, Celf5, Celf6, Cenpb, Cherp, Cirbp, Ciz1, Cmtr1, Cnbp,
Cnot4, Cnot7, Cnot8, Cpeb1, Cpeb2, Cpeb3, Cpeb4, Cpsf1, Cpsf4, Cpsf6, Cpsf7, Csdc2, Csde1, Cstf2, Cstf2t, D1Pas1, Dars1, Dars2, Dazap1, Dazl, Dbf4, Ddb1, Ddx1, Ddx10, Ddx11,
Ddx17, Ddx18, Ddx19a, Ddx19b, Ddx20, Ddx21, Ddx23, Ddx24, Ddx25, Ddx27, Ddx28, Ddx31, Ddx39a, Ddx39b, Ddx3x, Ddx3y, Ddx4, Ddx41, Ddx42, Ddx43, Ddx46, Ddx47, Ddx49, Ddx5, Ddx50,
Ddx51, Ddx52, Ddx54, Ddx55, Ddx56, Ddx59, Ddx6, Ddx60, Dhx15, Dhx16, Dhx29, Dhx30, Dhx33, Dhx34, Dhx36, Dhx37, Dhx38, Dhx40, Dhx57, Dhx8, Dhx9, Dnajc17, Dnajc21, Dnd1, Ear1,
Ear10, Ear14, Ear2, Ear3, Ear4, Ear6, Eef1akmt1, Eif2s1, Eif3b, Eif3g, Eif4a1, Eif4a2, Eif4a3, Eif4a3l1, Eif4a3l2, Eif4b, Eif4h, Elavl1, Elavl2, Elavl3, Elavl4, Endod1, Endog, Enox1, Enox2,
Enpp1, Enpp2, Enpp3, Ercc2, Eri1, Eri2, Eri3, Esrp1, Esrp2, Ewsr1, Exd1, Exd2, Exog, Exosc1, Exosc10, Fan1, Fancm, Fmr1, Fubp1, Fubp3, Fus, Fxr1, Fxr2, G3bp1, G3bp2,
Gin1, Gm382, Gm7324, Gpank1, Gpatch1, Gpatch11, Gpatch2, Gpatch3, Gpatch4, Gpatch8, Gpkow, Grsf1, Gtf3a, Hdlbp, Helq, Hemk1, Hemk2, Hfm1, Hivep1, Hltf, Hnrnpa0, Hnrnpa1, Hnrnpa2b1, Hnrnpa3, Hnrnpab,
Hnrnpc, Hnrnpd, Hnrnpdl, Hnrnpf, Hnrnph1, Hnrnph2, Hnrnph3, Hnrnpk, Hnrnpl, Hnrnpll, Hnrnpm, Hnrnpr, Htatsf1, Igf2bp1, Igf2bp2, Igf2bp3, Ighmbp2, Isg20, Isg20l2, Jrk, Jrkl, Kars1, Khdrbs1, Khdrbs2, Khdrbs3,
Khsrp, Krr1, Larp4, Larp4b, Larp6, Larp7, Lemd3, Lin28a, Lin28b, Marf1, Matr3, Mcm3ap, Mettl4, Mettl5, Mex3a, Mex3b, Mex3c, Mex3d, Msi1, Msi2, Mterf1a, Mterf1b, Mterf2, Mterf3, Mterf4,
Mthfsd, Mtrex, Myef2, Nars1, Nars2, Ncbp2, Neil1, Neil2, Neil3, Nelfe, Nfx1, Nifk, Nkrf, Nol8, Nono, Nova1, Nova2, Npm1, Nr0b1, Nucleolin, Nup35, Nxf1, Nxf2, Nxf3, Nxf7,
Nynrin, Pabpc1, Pabpc1l, Pabpc2, Pabpc4, Pabpc4l, Pabpc5, Pabpc6, Pabpn1, Pabpn1l, Pan2, Parn, Pcbp1, Pcbp2, Pcbp3, Pcbp4, Pdcd11, Peg10, Pinx1, Piwil1, Piwil2, Piwil4, Pnldc1, Pnma3, Pno1,
Pnpt1, Pogk, Pogz, Pola1, Pold1, Poldip3, Pole, Poln, Polq, Polr1h, Polr2g, Polr2i, Polr3k, Pop7, Ppargc1a, Ppargc1b, Ppie, Ppil4, Pprc1, Pspc1, Ptbp1, Ptbp2, Ptbp3, Puf60, Qki,
R3hcc1, R3hdm1, R3hdm2, R3hdm4, Raly, Ralyl, Raver1, Raver2, Rbbp6, Rbfox1, Rbfox2, Rbfox3, Rbm10, Rbm11, Rbm12, Rbm12b1, Rbm12b2, Rbm14, Rbm15, Rbm15b, Rbm17, Rbm18, Rbm19, Rbm20, Rbm22,
Rbm24, Rbm25, Rbm26, Rbm27, Rbm28, Rbm3, Rbm33, Rbm34, Rbm38, Rbm39, Rbm4, Rbm41, Rbm42, Rbm43, Rbm44, Rbm45, Rbm46, Rbm47, Rbm48, Rbm4b, Rbm5, Rbm6, Rbm7, Rbm8a, Rbm8a2,
Rbms1, Rbms2, Rbms3, Rbmx, Rbmx2, Rbmxl1, Rbmxl2, Rbmy, Rbmyf1, Rbmyf4, Rbmyf6, Rbmyf9, Rbpms, Rbpms2, Rcan1, Rcan2, Rcan3, Rdm1, Recql, Recql4, Recql5, Rev3l, Rexo1, Rexo2, Rexo4,
Rexo5, Rigi, Rnase1, Rnase10, Rnase11, Rnase12, Rnase13, Rnase2a, Rnase2b, Rnase4, Rnase6, Rnase9, Rnaseh1, Rnaseh2a, Rnpc3, Rnps1, Rpa1, Rpp25, Rpp25l, Rps18, Rrp7a, Rtel1, Rtl3, Rtl4, Safb,
Safb2, Sart3, Scaf4, Scaf8, Scaper, Setd1a, Setd1b, Sf1, Sf3a2, Sf3a3, Sf3b3, Sf3b4, Sf3b6, Sfpq, Skic2, Slirp, Sltm, Snd1, Snrnp200, Snrnp35, Snrnp70, Snrpa, Snrpb2, Snrpc, Son,
Spag7, Spen, Srbd1, Srek1, Srek1ip1, Srrt, Srsf1, Srsf10, Srsf11, Srsf19, Srsf2, Srsf3, Srsf4, Srsf5, Srsf6, Srsf7, Srsf9, Ssb, Sugp1, Sugp2, Supt6, Syncrip, Synj1, Synj2, Taf15,
Tardbp, Tcea1, Tcea2, Tcea3, Tdrd12, Tdrd9, Tdrkh, Tefm, Tfip11, Tia1, Tial1, Tigd2, Tigd3, Tigd4, Tigd5, Tmem63a, Tnrc6a, Tnrc6b, Tnrc6c, Toe1, Tra2a, Tra2b, Trex1, Trex2, Trmt11,
Trmt2a, Trnau1ap, Tsen15, Tsen2, Tsen34, Tsn, Ttc14, Tut1, Tut4, Tut7, U2af1, U2af1l4, U2af2, U2surp, Uhmk1, Upf3a, Upf3b, Wbp4, Wdhd1, Wrn, Xrn1, Xrn2, Ythdc2, Zcchc10, Zcchc12,
Zcchc13, Zcchc14, Zcchc17, Zcchc2, Zcchc24, Zcchc3, Zcchc4, Zcchc7, Zcchc8, Zcchc9, Zcrb1, Zfhx2, Zfhx3, Zfhx4, Zfp1005, Zfp184, Zfp318, Zfp346, Zfp385a, Zfp385b, Zfp385c, Zfp407, Zfp593, Zfp622, Zfp638,
Zfp697, Zfp830, Zfr, Zfr2, Zgpat, Zmat1, Zmat2, Zmat3, Zmat4, Zranb3, Zrsr2, Zrsr2-ps1

GO term: nucleic acid binding
Binding to a nucleic acid.
Identifier: GO:0003676
Parent terms: is a binding
Child terms with annotated genes: transcription regulatory region nucleic acid binding (1310); DNA binding (2097); RNA binding (2179); DNA/RNA hybrid binding (5); annealing activity (11)
